Organism: Homo sapiens
Source: ChEA3 tissue library, heart
Content: genes co-expressed with the factor in samples of this tissue

Co-expressed genes (300):
TNKS, ICE1, SENP5, BTBD7, ZFYVE9, TTC17, PIK3C3, SETD2, SLX4IP, TLK2, BAZ1B, ANGEL2, ZMYM4, LIN54, LRP6, TMED8, WAPL, NUP153, ATF2, ZNF426, MED1, LATS1, NIPBL, PWWP2A, NSD3,
ZNF35, ZBTB24, DHX8, ICE2, NCBP1, ZNF621, ZNF551, PALS1, VEZT, ARFGEF1, S100PBP, ZNF207, ZNF134, SP1, SLC30A6, CDK13, CCNT2, ERCC6L2, WDR35, ZNF85, DDX52, ZNF587, GEN1, AASDH, HEATR6,
PIK3R4, ZSCAN29, SUDS3, UBXN7, ZNF708, RBM26, ARID2, SYNRG, ZSCAN25, NCBP3, CHD8, AHCTF1, INTS2, ZBTB34, ZNF268, PHLPP2, KRIT1, MSL2, POFUT3, ZNF518B, CENPC, UTP20, KIAA0753, TOPBP1, ZNF776,
GPALPP1, APAF1, ZNF318, TMEM184C, LMBR1, TOPORS, HIVEP1, ZSCAN12, KANSL1, ZNF644, TCF12, QSER1, LARS1, RAPGEF6, PDS5B, ZNF507, ZFP62, MAN1A2, DMTF1, USP8, PDZD8, EPC2, TPP2, HLCS, REST,
ZNF451, ZBTB1, ZNF480, CRNKL1, PTPN14, MED23, MAPK8, POLR2D, TAF2, NUP155, ZNF557, MED17, SMARCAD1, ZNF614, BLTP3B, ARHGAP32, DDX6, ZMYM1, CKAP5, DICER1, THUMPD1, MLH3, TMEM33, ZNF780A, RUFY2,
DNAJC16, ZNF606, CHD2, NR2C2, ZBTB6, ZNF737, PPP4R3A, RBAK, ANAPC1, ERI2, UHRF2, SMAD2, SCYL3, RBSN, USP6NL, U2SURP, MPHOSPH9, PRR14L, ZNF548, VIRMA, STAG1, ZNF107, TTC3, WDR20, TCEANC2,
WDR19, SLC60A2, GPATCH2, ZNF532, SPIN1, CDKAL1, RNF111, DENND11, SETX, SRBD1, ZCCHC4, FBXO34, ZNF616, PAXIP1, YEATS2, ZFR, BMPR1A, ZDBF2, RANBP2, RFX7, SRFBP1, MEX3C, LUZP1, PHF20, SMAD5,
DDHD1, SIN3A, WDR5B, RBM12, JMJD1C, DDX18, CEP89, RBL1, TMTC2, DCTN5, GPATCH2L, RASSF8, ZNF660, RPGRIP1L, VPS4B, AKAP10, PRDM10, XRCC2, ZBTB33, GS1-124K5.2, MIA3, NUFIP2, WDR48, OTUD3, RUFY3,
POGK, BDP1, SEC24B, CHD6, NBN, ZNF254, NAA35, ZNF510, SCAF8, KMT5B, MAP3K2, MFAP3, ZNF549, ANKRD17, NPHP3, WDFY3, SRD5A1, ATMIN, INVS, ZNF236, SUV39H2, ZKSCAN5, ZNF627, HAUS6, NUP98,
SACM1L, TCF20, KRABD5, TP53BP1, IREB2, DCAF17, VPS54, ZKSCAN3, ZW10, MKLN1, MTPAP, ZNF329, UGGT1, SLC35B4, ACACA, NUP58, CAPN7, RAD54L2, TBC1D32, NUP50, IPO9, SKIL, ZNHIT6, ZNF445, NFYA,
SMU1, WWC2, ARID4B, RCOR1, DDX55, POLR3C, AKAP11, TTI1, TLK1, TPR, GIGYF2, ATAD2B, NOL9, MAGI3, KLHL9, FARP2, MCM9, BAG5, ZNF43, CAMSAP2, LPIN2, CTNND1, ZNF836, FIRRM, FAM120B,
TJP1, MSH3, SPTAN1, RAD51B, ZNF37BP, ATP11B, ZNF473, ZNF669, SMC6, RELCH, MIS12, EFHC1, CEP162, RNF34, PGBD2, TAF1B, MRPL42, AGFG1, ZNF28, CSPP1, ALG9, EMSY, COG3, ZNF721, ADGRL2

Transcription factor: ZNF623 (zinc finger protein 623)
